Organism: Caenorhabditis elegans
Source: Alliance of Genome Resources curated wild-type expression

Genes expressed here (60):
- acc-1 (Acetylcholine-gated chloride channel subunit acc-1;Ligand-gated ion channel 50): (Nematoda Life Stage, in situ reporter) PMID:26705699
- ace-3 (Carboxylic ester hydrolase): (Nematoda Life Stage, in situ reporter) PMID:26705699
- ace-4 (Carboxylic ester hydrolase): (Nematoda Life Stage, in situ reporter) PMID:26705699
- acr-5 (Acetylcholine receptor subunit alpha-type acr-5): (Nematoda Life Stage, in situ reporter) PMID:33378642
- add-1 (Adducin-related protein 1;Class II aldolase/adducin N-terminal domain-containing protein): (Nematoda Life Stage, in situ reporter) PMID:22307086
- cam-1 (Tyrosine-protein kinase receptor cam-1): (Nematoda Life Stage, in situ reporter) PMID:10556063
- cank-26 (Cilia- and flagella-associated protein 157): (Nematoda Life Stage, in situ reporter) PMID:15693946
- ceh-100 (Homeobox domain-containing protein): (L4 larva Ce, expression assay) PMID:32814896
- ceh-21 (Homeobox protein ceh-21): (L4 larva Ce, in situ reporter) PMID:32814896
- ceh-30 (Homeobox protein ceh-30): (L4 larva Ce, in situ reporter) PMID:32814896
- ceh-38 (Homeobox protein ceh-38;One cut domain family member): (L4 larva Ce, in situ reporter) PMID:32814896
- ceh-39 (Homeobox protein ceh-39): (L4 larva Ce, in situ reporter) PMID:32814896
- ceh-41 (Homeobox domain-containing protein): (L4 larva Ce, in situ reporter) PMID:32814896
- ceh-44 (Homeobox protein cut-like ceh-44): (L4 larva Ce, expression assay) PMID:32814896
- ceh-48 (One cut domain family member): (L4 larva Ce, in situ reporter) PMID:32814896
- ceh-58 (Homeobox domain-containing protein): (L4 larva Ce, expression assay) PMID:32814896
- ceh-74 (Homeobox domain-containing protein): (L4 larva Ce, in situ reporter) PMID:32814896
- ceh-82 (Homeobox domain-containing protein): (L4 larva Ce, in situ reporter) PMID:32814896
- ceh-88 (Homeobox domain-containing protein): (L4 larva Ce, in situ reporter) PMID:32814896
- ceh-89 (Homeodomain-only protein): (L4 larva Ce, expression assay) PMID:32814896
- cho-1 (High-affinity choline transporter 1): (Nematoda Life Stage, in situ reporter) PMID:26705699
- cog-1 (Homeobox domain-containing protein): (L4 larva Ce, in situ reporter) PMID:32814896
- dop-6 (G-protein coupled receptors family 1 profile domain-containing protein): (Nematoda Life Stage, in situ reporter) PMID:27984591; (Nematoda Life Stage, in situ reporter) PMID:33378642
- egl-4 (cGMP-dependent protein kinase;cGMP-dependent protein kinase egl-4): (Nematoda Life Stage, in situ reporter) PMID:12571101; (Nematoda Life Stage, in situ reporter) PMID:12495624
- gab-1 (Gamma-aminobutyric acid receptor subunit beta): (Nematoda Life Stage, in situ reporter) PMID:27740909
- glc-3 (Ig-like domain-containing protein): (Nematoda Life Stage, in situ reporter) PMID:33378642
- glr-1 (Glutamate receptor 1): (Nematoda Life Stage, expression assay) PMID:7477294; (Nematoda Life Stage, in situ reporter) PMID:7477293; 3 more
- glr-4 (GLutamate Receptor family (AMPA)): (Nematoda Life Stage, in situ reporter) PMID:11222641; (Nematoda Life Stage, in situ reporter) PMID:33378642
- glr-5 (GLutamate Receptor family (AMPA)): (Nematoda Life Stage, in situ reporter) PMID:11222641
- goa-1 (Guanine nucleotide-binding protein G(o) subunit alpha): (Nematoda Life Stage, in situ reporter) PMID:7886454
- grk-2 (G protein-coupled receptor kinase 2): (Nematoda Life Stage, in situ reporter) PMID:28968387
- lad-2 (Ig-like domain-containing protein;Neuroglian): (Nematoda Life Stage, in situ reporter) PMID:33378642
- lgc-37 (Ligand-Gated ion Channel): (Nematoda Life Stage, in situ reporter) PMID:27740909
- lgc-51 (Ligand-Gated ion Channel): (Nematoda Life Stage, in situ reporter) PMID:34388373
- lgc-52 (Ligand-gated ion channel 50): (Nematoda Life Stage, in situ reporter) PMID:34388373
- lgc-55 (Ligand-Gated ion Channel): (Nematoda Life Stage, in situ reporter) PMID:19477154
- lim-4 (LIM/homeobox protein lim-4): (Nematoda Life Stage, in situ reporter) PMID:10421632
- lin-41 (Protein lin-41): (Nematoda Life Stage, expression assay) PMID:35622497
- magi-1 (Guanylate kinase;Membrane-associated guanylate kinase, WW and PDZ domain-containing protein 2;PDZ domain-containing protein): (Nematoda Life Stage, immunohistochemistry) PMID:19242552
- mgl-1 (G-protein coupled receptors family 3 profile domain-containing protein;putative metabotropic glutamate receptor mgl-1): (Nematoda Life Stage, in situ reporter) PMID:33378642; (Nematoda Life Stage, in situ reporter) PMID:28807780
- mpz-1 (PDZ domain-containing protein): (Nematoda Life Stage, in situ reporter) PMID:16890216
- msi-1 (RNA-binding protein Musashi homolog 1): (Nematoda Life Stage, in situ reporter) PMID:24630719
- nmr-1 (LITAF domain-containing protein): (Nematoda Life Stage, in situ reporter) PMID:33378642
- nsy-7 (Transcription factor nsy-7): (L4 larva Ce, in situ reporter) PMID:32814896
- pxf-1 (Rap guanine nucleotide exchange factor;Rap guanine nucleotide exchange factor 2): (Nematoda Life Stage, in situ reporter) PMID:15525675
- rig-5 (Ig-like domain-containing protein): (larva Ce, in situ reporter) PMID:25603799; (3-fold embryo Ce, in situ reporter) PMID:25603799; 1 more
- rig-6 (Contactin rig-6): (Nematoda Life Stage, in situ reporter) PMID:19341471
- sax-3 (Protein sax-3): (Nematoda Life Stage, in situ reporter) PMID:9458046; (Nematoda Life Stage, in situ reporter) PMID:33378642
- ser-1 (G-protein coupled receptors family 1 profile domain-containing protein): (Nematoda Life Stage, in situ reporter) PMID:16890216
- ser-2 (G-protein coupled receptors family 1 profile domain-containing protein;Tyramine receptor Ser-2): (Nematoda Life Stage, in situ reporter) PMID:33378642
- sri-21 (Serpentine Receptor, class I): (Nematoda Life Stage, in situ reporter) PMID:29293491
- srv-32 (G-protein coupled receptors family 1 profile domain-containing protein): (Nematoda Life Stage, in situ reporter) PMID:33378642
- unc-17 (Vesicular acetylcholine transporter unc-17): (Nematoda Life Stage, in situ reporter) PMID:26705699
- unc-42 (Homeobox protein unc-42): (L4 larva Ce, expression assay) PMID:32814896; (Nematoda Life Stage, in situ reporter) PMID:26705699; 3 more
- unc-7 (Innexin;Innexin unc-7): (Nematoda Life Stage, in situ reporter) PMID:19621339
- unc-8 (Degenerin unc-8): (Nematoda Life Stage, in situ reporter) PMID:33378642
- vem-1 (Protein vem-1): (Nematoda Life Stage, in situ reporter) PMID:15483120
- wrk-1 (Ig-like domain-containing protein): (Nematoda Life Stage, in situ reporter) PMID:19341471
- zag-1 (Zinc finger E-box-binding homeobox protein zag-1): (Nematoda Life Stage, in situ reporter) PMID:30291162; (L4 larva Ce, in situ reporter) PMID:32814896
- zfh-2 (Zinc Finger and Homeobox;Zinc finger homeobox protein 4;Zinc finger protein): (L4 larva Ce, expression assay) PMID:32814896

Structure: RMDR
Ring motor neuron/interneuron, many synapses
Identifier: WBbt:0005033
Parent terms: is a lateral ganglion right neuron; is a RMD; is a head neuron; is a embryonic cell
